# intracellular calcium ion homeostasis

Organism: Gallus gallus
Source: Gene Ontology annotations
Aspect: biological process
Evidence codes: IBA biological aspect of ancestor; IEA electronic annotation; ISS sequence or structural similarity; NAS non-traceable author statement

A homeostatic process involved in the maintenance of a steady state level of calcium ions within a cell.

Genes annotated directly (7):
- TRPV4 (transient receptor potential cation channel subfamily V member 4): involved in, ISS; IEA
- RGN (regucalcin): involved in, ISS
- CALB1 (calbindin 1): involved in, NAS PMID:12597618
- CALB2 (calbindin 2): involved in, ISS
- CHRNA7 (cholinergic receptor nicotinic alpha 7 subunit): involved in, ISS PMID:8145738
- PTH (parathyroid hormone): involved in, IEA; IBA
- STIM2 (stromal interaction molecule 2): involved in, IEA; IBA

Genes annotated directly: involved in, IEA (21):
- ATP1B1 (ATPase Na+/K+ transporting subunit beta 1)
- ATP2B4 (ATPase plasma membrane Ca2+ transporting 4)
- CASQ2 (calsequestrin 2)
- CD40 (CD40 molecule)
- CDH5 (cadherin 5)
- DRD4 (dopamine receptor D4)
- GCM2 (glial cells missing homolog 2)
- LOC101748756 (ryanodine receptor 1-like)
- NPPC (natriuretic peptide C)
- NPTN (neuroplastin)
- PKHD1 (polycystic kidney and hepatic disease 1 (autosomal recessive))
- PLN (phospholamban)
- RMDN3 (regulator of microtubule dynamics 3)
- RYR2 (ryanodine receptor 2)
- RYR3 (ryanodine receptor 3)
- SLC30A1 (solute carrier family 30 member 1)
- STOML2 (stomatin like 2)
- TPCN2 (two pore segment channel 2)
- TRPA1 (transient receptor potential cation channel subfamily A member 1)
- VAPB (VAMP associated protein B and C)
- VPS54 (VPS54 subunit of GARP complex)

Genes annotated directly: involved in, IBA; IEA (9):
- ATP13A2 (ATPase 13A2)
- STC1 (stanniocalcin 1)
- ATP2C1 (ATPase secretory pathway Ca2+ transporting 1)
- TMEM203 (transmembrane protein 203)
- ATP2A3 (ATPase sarcoplasmic/endoplasmic reticulum Ca2+ transporting 3)
- CASR (calcium sensing receptor)
- SLC8A2 (solute carrier family 8 member A2)
- ATP2A2 (ATPase sarcoplasmic/endoplasmic reticulum Ca2+ transporting 2)
- COX16 (COX16, cytochrome c oxidase assembly homolog)

Genes annotated directly: involved in, IBA (19):
- A0A8V0X7R9
- ATP13A1 (ATPase 13A1)
- ATP13A4 (ATPase 13A4)
- ATP13A5 (ATPase 13A5)
- ATP2A1 (ATPase, Ca++ transporting, cardiac muscle, fast twitch 1)
- ATP2C2 (ATPase secretory pathway Ca2+ transporting 2)
- CHERP (calcium homeostasis endoplasmic reticulum protein)
- DHRS7C (dehydrogenase/reductase (SDR family) member 7C)
- EDN2 (endothelin 2)
- EDN3 (endothelin 3)
- LOC100859230 (putative cation exchanger C521.04c-like)
- SLC24A1 (solute carrier family 24 member 1)
- SLC24A2 (solute carrier family 24 member 2)
- SLC24A3 (solute carrier family 24 member 3)
- SLC24A4 (solute carrier family 24 member 4)
- SLC24A5 (solute carrier family 24 member 5)
- SLC8B1 (solute carrier family 8 member B1)
- STC2 (stanniocalcin 2)
- STIM1 (stromal interaction molecule 1)

Further genes annotated to more specific terms (53):
A0A8V0YBI2, A0A8V0ZBY8, AFG3L2, ANXA2, ANXA6, ASPH, ATP2B1, ATP2B2, BAK1, CACNA1D, CACNB2, CACNB4, CALCA, CAV1, CAV2, CAV3, CCDC47, CDH23, CLCC1, DMTN, HCRTR2, HERPUD1, ITPR1, KCNH1, KCNK16,
KCTD17, LETM1, MAIP1, MCU, MCUB, MCUR1, MICU2, MICU3, OSBPL2, PACS2, PDZD8, RAP1GDS1, SELENOK, SLC35G1, SMDT1, SV2B, SYNPO, TGM2, THADA, TMCO1, TMEM165, TRPC3, TRPC4, TRPC5, TRPC6,
TRPC7, WFS1, YWHAE

Identifier: GO:0006874
Synonyms: cellular calcium ion homeostasis
Parent terms: is a intracellular monoatomic cation homeostasis; is a calcium ion homeostasis
Child terms with annotated genes: Golgi calcium ion homeostasis (2); endoplasmic reticulum calcium ion homeostasis (15); regulation of cytosolic calcium ion concentration (31); mitochondrial calcium ion homeostasis (16)
